Organism: Schizosaccharomyces pombe
Source: PomBase single-locus phenotype annotations

Genes whose perturbation gives this phenotype (2):
- hhp1 (serine/threonine protein kinase (CK1 family) Hhp1): hhp1::ura4+(nt544) (disruption, Null, gel electrophoresis) PMID:8026462
- mcm6 (MCM DNA helicase complex subunit Mcm6): mcm6-S1 (amino_acid_mutation, Not assayed or wild type, microscopy) PMID:21971174

Phenotype: delayed onset of double-strand break repair
A cellular process phenotype observed in the vegetative growth phase of the life cycle in which double-strand break repair begins later than normal.
Identifier: FYPO:0000778
Synonyms: delayed double-strand break repair; delayed onset of double-strand break repair during vegetative growth
Parent terms: is a abnormal double-strand break repair during vegetative growth
